Gene set: DNAJC2
Species: Homo sapiens
Database: Enrichr library Enrichr Submissions TF-Gene Coocurrence
Set type: genes that most often occur with a transcription factor in gene lists submitted by users
Resource: http://amp.pharm.mssm.edu/Enrichr

Genes (299):
HMGB2, CYCS, ASNS, PGK1, SRSF11, EBNA1BP2, ANP32B, MYBBP1A, HOOK2, GAR1, AURKB, LRIG1, RRS1, TRIP13, IFRD1, MKI67, GSPT1, LTV1, TUBA1B, CDK1, PITRM1, PSMA7, PSMD1, EIF2S2, EIF6,
NOP2, EPRS1, HOOK1, NUCLEOLIN, STIP1, SLTM, BCCIP, KPNA2, HSPA9, RRP15, HSP90AA1, BHLHE40, NOLC1, CCDC86, UTP4, SUB1, EEF1B2, NASP, IPO5, PAK1IP1, HNRNPC, CDV3, HEATR1, NME1, CCT2,
CDK4, TPX2, TMPO, XPO1, CCT5, CCT8, ETF1, MATR3, NAA50, NUCKS1, SSRP1, HNRNPD, PCNA, EMG1, DDR2, PPA1, MCM2, DBF4, PSMD11, NOP58, WDR74, NAP1L1, EIF4A1, DDX18, ACTB,
CSE1L, HNRNPA2B1, ALYREF, BCLAF1, UTP18, NIFK, SNU13, USP1, TAF1D, HSPD1, RBM39, HNRNPU, NMD3, ABCE1, FUBP1, PRMT5, CNBP, KARS1, SERBP1, DDX21, SLC25A5, RPS24, GART, SMC2, ATAD2,
LYAR, SNRPD1, PRNP, PSMC2, POLR1G, GPATCH4, KPNB1, SRSF3, PAICS, RANBP1, RSL1D1, NACA, EIF4A3, SSB, PPM1G, PNN, DKC1, RRP1B, DEK, KTN1, TOMM40, CTDSP2, CDC20, CCAR1, GARS1,
TRA2B, SRSF1, H2AZ1, RRP12, CCT3, TRAF3, HNRNPAB, MTHFD1, WDR43, EIF4G1, NIP7, GNL3, EEF1D, STRAP, PTMA, HSP90AB1, UCK2, AURKA, SMARCA5, PPRC1, MCM4, VRK1, UBA2, MCM7, EIF5B,
MCM5, IPO7, MRPL3, DHX9, ESF1, RRM2, YBX3, DDX5, WDR12, CISD2, MAD2L1, RPS6, BRIX1, RFC4, HNRNPM, BZW1, TCERG1, BAZ1A, PSMD14, SNRPB, HELLS, RCC1, HNRNPA1, CACYBP, ANP32E,
EGR1, EIF3B, PSMA3, MRPL15, IARS1, NAA15, MYC, CCNB1, MRTO4, SNRPA1, TFRC, CCT6A, SRSF7, DHX15, EEF1E1, ATIC, EIF2S1, SFPQ, PRPF40A, EZH2, FBL, CBX3, PSMD12, HSPA4, PUS7,
HSPA8, LRRC59, HNRNPH1, PA2G4, TOP1, MAK16, TSR1, FKBP4, PNO1, EIF4G2, LMNB1, NCOA3, DDX27, PABPC1, EIF5A, HSPE1, CCT7, BYSL, RPF2, CTPS1, CHD1, SRM, NOP16, ZC3H15, HMGB1,
BZW2, HAT1, FEN1, RUVBL1, PSAT1, FTSJ3, MCM3, ENO1, TARS1, PHB2, CCT4, LUC7L3, NOP56, MCM6, LDHA, MRPL41, MPHOSPH10, MTDH, EIF3A, PSMC6, DDX39A, NSUN2, PRMT1, HSPA5, SYNCRIP,
SMC4, RBM25, NPM1, DNAJA1, GLRX3, TCP1, HSPH1, TUBB, UCHL5, HSP90B1, GTPBP4, EIF5, SMC3, EIF1, MRPS7, GNL2, SRSF2, PSMA4, NARS1, NOC3L, CKS2, DNTTIP2, MTHFD2, NUDC, TPR,
GMNN, ODC1, CHORDC1, RAN, CELSR1, HNRNPDL, TCOF1, PTGES3, HMGA1, NOL11, YBX1, HDGF, POLR1B, METAP2, RARS1, C1QBP, CCND1, PPIG, NHP2, DNMT1, TOP2A, CEBPZ, MRPS12, SET
